microRNA set: TNKS1BP1
Species: Homo sapiens
Database: miEAA, NPInter precursor

microRNAs (2):
hsa-mir-1296 hsa-mir-448
